SCARNA2 (Homo sapiens): relations recorded in curated interaction databases

SCARNA2 interacts with RIGI (BioGRID) [PMID 32513696]; VIRMA (BioGRID) [PMID 29507755].